# thiamine triphosphate phosphatase activity

Organism: Sus scrofa
Source: Gene Ontology annotations
Aspect: molecular function
Evidence codes: IBA biological aspect of ancestor; IEA electronic annotation

Catalysis of the reaction: H2O + thiamine triphosphate = thiamine diphosphate + H+ + phosphate.

Genes annotated directly (1):
- THTPA (thiamine triphosphatase): enables, IEA; IBA

Identifier: GO:0050333
Parent terms: is a pyrophosphatase activity
